# Srfbp1

Organism: Mus musculus
Source: miEAA, miRTarBase mature

microRNAs (5):
mmu-miR-466f-3p, mmu-miR-466q, mmu-miR-467f, mmu-miR-669c-3p, mmu-miR-6908-3p
